Gene list: mir1243
Species: Homo sapiens
Database: Harmonizome dataset GeneRIF Biological Term Annotations
Description: microRNA 1243. microRNAs (miRNAs) are short (20-24 nt) non-coding RNAs that are involved in post-transcriptional regulation of gene expression in multicellular organisms by affecting both the stability and translation of mRNAs. miRNAs are transcribed by RNA polymerase II as part of capped and polyadenylated primary transcripts (pri-miRNAs) that can be either protein-coding or non-coding. The primary transcript is cleaved by the Drosha ribonuclease III enzyme to produce an approximately 70-nt stem-loop precursor miRNA (pre-miRNA), which is further cleaved by the cytoplasmic Dicer ribonuclease to generate the mature miRNA and antisense miRNA star (miRNA*) products. The mature miRNA is incorporated into a RNA-induced silencing complex (RISC), which recognizes target mRNAs through imperfect base pairing with the miRNA and most commonly results in translational inhibition or destabilization of the target mRNA. The RefSeq represents the predicted microRNA stem-loop. [provided by RefSeq, Sep 2009] (NCBI Entrez Gene Database, 100302188)
Set type: biological term
Association: gene-biological term associations from literature-supported statements describing functions of genes
Measurement: association by literature curation

Genes (4):
- MIR9-3 (microRNA 9-3)
- MIR124-3 (microRNA 124-3)
- MIR124-1 (microRNA 124-1)
- MIR124-2 (microRNA 124-2)
